cardiac muscle contraction (GO:0060048)
Danio rerio, FishEnrichr library GO Biological Process 2018

Set type: genes annotated to a Gene Ontology biological process

Genes (17):
- tnnt3a (troponin T type 3a (skeletal, fast))
- tnnt2d (troponin T2d, cardiac)
- tnni2a
- tnnt2b (troponin T type 2b (cardiac))
- tnnt3b (troponin T type 3b (skeletal, fast))
- tnnt2c (troponin T2c, cardiac)
- tnnt2e (troponin T2e, cardiac)
- tnnc1a (troponin C type 1a (slow))
- tpm4a (tropomyosin 4a)
- tpma (alpha-tropomyosin)
- tnni2b
- tnnt2a (troponin T type 2a (cardiac))
- septin15 (septin 15)
- tnnc1b (troponin C type 1b (slow))
- tnnt1 (troponin T type 1 (skeletal, slow))
- tpm1 (tropomyosin 1 (alpha))
- bin1b (bridging integrator 1b)
